Disease: Bullous pemphigoid
Species: Homo sapiens
Database: Orphanet rare diseases and associated genes
Description: A rare autoimmune bullous skin disease characterized by acquired, subepidermal tense bullae occurring on normal of inflamed skin and that is typically widespread (occurring in the flexor regions of the proximal arms and legs, in the armpits, groin and the abdomen) and often associated with pruritus. The evolution is typically chronic with spontaneous exacerbations and remission.
Identifier: ORPHA:703
Parent terms: is a Autoimmune bullous skin disease

Associated genes (2):
- HLA-DQB1 (major histocompatibility complex, class II, DQ beta 1): major susceptibility factor, (not yet assessed) PMID:8710911 PMID:23806156
- HLA-DRB1 (major histocompatibility complex, class II, DR beta 1): candidate gene tested, (not yet assessed) PMID:8710911 PMID:23806156
